Organism: Xenopus tropicalis
Source: Gene Ontology annotations
Aspect: biological process
Evidence codes: IBA biological aspect of ancestor

Genes annotated directly (1):
- slc25a36 (solute carrier family 25 (pyrimidine nucleotide carrier), member 36): involved in, IBA

GO term: pyrimidine nucleotide import into mitochondrion
The process in which a pyrimidine nucleotide is transported across the mitochondrial inner membrane, into the mitochondrial matrix.
Identifier: GO:1990519
Synonyms: mitochondrial pyrimidine nucleotide import
Parent terms: is a pyrimidine nucleotide transport; is a pyrimidine-containing compound transmembrane transport; is a nucleotide transmembrane transport
